# TETRAZEPAM

Organism: Homo sapiens
Source: Probes & Drugs

Targets (16):
- GABRQ (gamma-aminobutyric acid type A receptor subunit theta): positive allosteric modulator; drug target
- GABRA4 (gamma-aminobutyric acid type A receptor subunit alpha4): positive allosteric modulator; drug target
- GABRA1 (gamma-aminobutyric acid type A receptor subunit alpha1): positive allosteric modulator; drug target
- GABRA6 (gamma-aminobutyric acid type A receptor subunit alpha6): positive allosteric modulator; drug target
- GABRG3 (gamma-aminobutyric acid type A receptor subunit gamma3): positive allosteric modulator; drug target
- GABRD (gamma-aminobutyric acid type A receptor subunit delta): positive allosteric modulator; drug target
- GABRB3 (gamma-aminobutyric acid type A receptor subunit beta3): positive allosteric modulator; drug target
- GABRB1 (gamma-aminobutyric acid type A receptor subunit beta1): positive allosteric modulator; drug target
- GABRG2 (gamma-aminobutyric acid type A receptor subunit gamma2): positive allosteric modulator; drug target
- GABRA5 (gamma-aminobutyric acid type A receptor subunit alpha5): positive allosteric modulator; drug target
- GABRE (gamma-aminobutyric acid type A receptor subunit epsilon): positive allosteric modulator; drug target
- GABRP (gamma-aminobutyric acid type A receptor subunit pi): positive allosteric modulator; drug target
- GABRB2 (gamma-aminobutyric acid type A receptor subunit beta2): positive allosteric modulator; drug target
- GABRA2 (gamma-aminobutyric acid type A receptor subunit alpha2): positive allosteric modulator; drug target
- GABRA3 (gamma-aminobutyric acid type A receptor subunit alpha3): positive allosteric modulator; drug target
- GABRG1 (gamma-aminobutyric acid type A receptor subunit gamma1): positive allosteric modulator; drug target
